Organism: Homo sapiens
Source: Probes & Drugs

Targets (4):
- HTR1A (5-hydroxytryptamine receptor 1A): cellular pActivity 7.11
- SLC6A4 (solute carrier family 6 member 4): cellular pActivity 6.56
- SLC6A3 (solute carrier family 6 member 3): cellular pActivity 5.04
- SLC6A2 (solute carrier family 6 member 2): cellular pActivity 6.79

Compound: PD181588
